Organism: Homo sapiens
Source: ChEA3 tissue library, osteoblast
Content: genes co-expressed with the factor in samples of this tissue

Co-expressed genes (300):
NSD3, RBM5, EIF4G3, UBE2G2, ZNF224, ZNF767P, ZNF418, INTS3, RGL4, TNRC6A, ENTPD4, ZNF248, GON4L, NFAT5, ZNF783, ZNF251, ZNF514, ZNF182, FNBP4, OGT, ZNF577, NBPF15, SPIN3, ZNF862, MBD1,
ZFC3H1, SRSF11, NKTR, DMTF1, RP11-419C5.2, TSSK4, ZNF655, PTPN21, SUN1, RP5-966M1.6, ZNF234, RNF146, LTB4R2, FEM1B, CREBZF, ADCY6, ACAD11, CCNL2, ARHGEF10, CRAMP1, DCAF17, ZBTB40, ADAMTS13, ZNF84, FHIP1B,
FAN1, RPL32P3, PTPRM, RBM6, NBPF11, POGZ, CCNT2, RALGAPB, KLC1, HEG1, ADCY10P1, GOLGA8B, CRIPAK, RP11-384K6.6, EP400P1, NBPF12, PIGG, EZH1, AHSA2P, PFN1P2, NRBP2, ZNF10, MYSM1, RP11-927P21.5, MZF1,
TAF1, CLK2, FYRD1, UBN2, RBM33, SH3YL1, MAN2A2, SLC23A3, ZKSCAN8, BTN2A3P, GABBR1, PHLDB1, PCF11, RP11-793H13.10, HCN3, RBM39, RP13-104F24.1, LENG8, GLI4, DCAF5, PKD1P6, USP48, ELP1, PILRB, GTF2I,
TMEM175, VPS26B, MIA3, ZNF337, ARHGEF17, RP11-488L18.4, ZNF117, IL18BP, HECTD4, STK38, CSAD, PRPF39, STX16, AGO4, AGAP6, RNPC3, PNISR, YTHDC2, HGSNAT, VDAC1P8, TEP1, TTC14, AGAP5, NXF1, TTC17,
TBC1D3B, MBD6, SUPT7L, WASH5P, AC138969.4, MSL1, SFSWAP, CCDC39, CLCC1, WWC3, GPR135, ASAP1, KIAA0753, INPP4A, HERC2P2, DCAF8, NPIPA1, ZNF605, GATAD1, PLGLB1, RAD52, GCNA, PAN2, CALML6, ZNF692,
SMARCD3, PRDM2, DUSP8P5, CYP2D6, S100A1, TRIM52, RP4-800G7.2, TMPRSS9, IFFO1, MRPS31P5, TTLL3, HERC2P9, CCDC146, ABCC5, UVSSA, STAG3L2, TMEM63A, RP11-295P9.13, ZNF449, YJEFN3, APBB3, SLC7A6, KHDC4, RSRP1, ZKSCAN1,
ZNF594, ITIH4, PHF8, FAM156A, ASIC3, ZNF827, EXD2, CLDN18, ZNF587, SEC31B, WNK1, MICAL3, LTB4R, STIMATE-MUSTN1, ARMCX2, COLQ, ERCC6, TRAPPC11, DDX17, MED23, RP11-33O4.2, GPBP1L1, AF011889.5, SH3GL1P1, TMEM260,
STAG3, CDC42BPB, PLXNA3, MAN2C1, PPIEL, CAPRIN2, ZNF302, ETFDH, RP11-949J7.8, SS18, SRRM2, CRYGS, NSUN5P1, VPS36, TARBP1, FKTN, MEF2A, ZNF334, DMPK, KIAA0232, NPIPB5, RP13-104F24.3, RCBTB1, ATRN, OTUD4,
RTN4, PLEKHA8, NT5C2, AHDC1, MARCHF6, MUM1, ERV3-1, SUGP2, OSBPL7, PJVK, ATXN7, CPD, GLS, CAMTA2, TSTD2, AC024937.6, PPIL2, MON2, STK36, VAMP1, FSTL1, LMO7, MAP4K5, SP1, DNAJC10,
TEAD1, ZNF841, INHA, STAG3L5P, THOC2, DENND11, KRIT1, TUBE1, FCHSD2, ACAP3, TGOLN2, SCAF11, PKD2, GPR107, TBC1D10C, NBPF8, SON, CMTR2, PLXNA1, WDR27, OGA, BTAF1, IZUMO4, EME2, NCOR1,
RRN3P1, FAM90A11, TJP1, AHCYL2, CCDC191, ABCA2, MSANTD2, MAPK8IP3, TTC13, TUBGCP6, TMEM131, ITFG1, AP1G2, MT-CYB, SF3B1, GOLM2, PDCD6IP, CD27, AFG3L1P, FAM13B, CACNB1, SOS1, COG5, PAFAH2, QRICH2

Transcription factor: LHX4 (LIM homeobox 4)
